Organism: Mus musculus
Source: miEAA, GO Annotations mature

microRNAs (1):
- mmu-miR-155-5p

microRNA set: positive regulation of neutrophil activation (GO:1902565)
